Disease: autoimmune hemolytic anemia
Species: Danio rerio
Database: Alliance of Genome Resources disease annotations
Description: A hemolytic anemia that is characterized by deficient red blood cells caused by auto-antibodies.
Identifier: DOID:718
Synonyms: acquired autoimmune hemolytic anemia; acquired idiopathic hemolytic anemia; AIHA; autoimmune haemolytic anaemia; autoimmune hemolytic anaemia; cold agglutinin Disease
Parent terms: is a autoimmune disease of blood; is a hemolytic anemia; is a primary immunodeficiency disease
Evidence codes: IEA electronic annotation

Associated genes (1):
- cd28 (CD28 molecule): implicated via orthology, IEA based on CTLA4 (Hsa)
